Organism: Homo sapiens
Source: Harmonizome dataset Klijn et al., Nat. Biotechnol., 2015 Cell Line Gene Expression Profiles
Set type: cell line
Association: gene-cell line associations by differential expression of gene across cell lines
Measurement: gene expression by RNA-seq

High expression (721):
LSR, CXCL16, TMEM238, DDAH2, EPS8L1, CYP2S1, CYSTM1, CLPTM1, THEM6, EPN1, ALDH16A1, KALRN, CCDC9, SLC45A4, FUCA2, IRF3, ZNF701, PPP2R1A, DGAT1, EPPK1, BCL2L12, TBX6, SLC25A5-AS1, MROH6, CLTB,
MYH14, THOC3, ZNF468, TNFSF13, PLAAT3, LRRC75A, CLDN7, KIF1C, LMTK3, VASP, PSMD8, KDELR1, GFUS, JPT1, KCNK7, GARIN5A, HSDL2-AS1, ZNF787, TNFSF12-TNFSF13, U2AF2, CNFN, GRIN2D, MIR4754, TMEM160, TLCD3A,
HIP1R, ITPKC, LIG1, RDH13, MAP2K3, MISP, ZNF600, SACK1E, PDCD2L, SHARPIN, DHRS7B, DHRS1, AURKC, PITPNM3, MKRN2OS, EMC10, TNS4, PIGL, SPCS2, POLR2J3, POLR2J2, SHKBP1, NOSIP, OVOL3, ZNF707,
HSPBP1, SERTAD1, SDCBP2, ZNF628, WASH3P, SLC7A5P2, C6orf132, CTU1, PLLP, CALM3, C8orf82, LLGL2, GJC2, HYAL1, ZNF473, RNF39, MED25, GMDS, SMAP1, ABHD17C, SAE1, IFITM1, RILP, CENPV, SLC44A4,
EIF5AL1, UPK3BL1, MALINC1, CARMIL1, ZNF816-ZNF321P, LAMP1, YIF1B, MIR4641, DCTN1-AS1, TMEM191A, OPLAH, ZSCAN5B, KCP, TMBIM1, INPP5K, DHRS2, ZNF28, CCNQ, AKT2, MIR1229, ZNF321P, ITPKA, IFITM3, PFN1, CCDC61,
LOC341056, CLIC1, PPP1R16A, TREX2, PRKD2, FUT2, AP2S1, IRF7, INAFM1, CARS2, OASL, GSK3A, UQCRFS1, ZNF664-FAM101A, ZNF765, SLC17A5, FUT1, DHX34, DEDD2, LOC100288778, NAPRT, MAP2K4, FOXP4, ZNF524, ZNF813,
MIR324, SULT2B1, NECTIN2, LMTK1, RHPN2, RAB20, MIR937, INO80C, PITPNA, TMEM80, ITPR3, SNRPD2, CLUH, ALKBH6, GRHL3, PCDH1, MED11, GET4, PGAM5, SLC8B1, RPL13AP5, FXYD5, NUDT4B, RPP38-DT, VRK3,
PLEKHA7, NOMO2, VPS37B, BCAP31, C6orf136, SH3D19, DENND10P1, TMC5, RPS17, PLCD3, CES2, ZMYND15, BRI3BP, MYO1C, EPB41L1, FKBP1A-SDCBP2, EMC6, SCRIB, CD99P1, HSF1, SLC25A5, AK1, ZNF320, ZNF57, DDX39B,
PNPLA2, MMP15, FBXL6, CRYBG2, TNK1, ADIRF, SH3BGRL2, MCCD1, NPIPB5, ZNF252P-AS1, ALOX12B, NFKBIB, RPL28, NAPA-AS1, ADIRF-AS1, TMEM147, C19orf47, ZNF836, AP2A1, ALG3, SLC39A4, ACAA1, MLF2, ATP6V1G2-DDX39B, MYD88,
EIF3CL, SPATA6L, HMGA1, PAFAH1B3, LOC100506114, ABTB1, USP6NL, SPINT2, PVR, FA2H, CLCN5, MUC1, UQCRHL, SMPD2, ADCK5, GREP1, ZFTRAF1, SPNS2, NDUFA3, ARHGAP44, LENG1, ZDHHC3, KCNQ1, SPHK2, IQGAP2,
LMO7, RUVBL2, TMEM179B, LRRC1, KRTCAP3, EEF1D, PPP5C, MROH1, H3P6, ZNF888, CTSH, ETHE1, SPCS2P4, PSMC4, CTDNEP1, CHRAC1, HNRNPUL1, KLF4, ZNF816, GSDMD, TMEM11, ZFPM1, C19orf33, RBAKDN, SLC5A10,
ADGRG4, PRR5-ARHGAP8, KIF9, POP4, MSLN, CCZ1, SIGIRR, NR1H2, RAB40B, LIPH, ESAM, PHACTR2, PEX3, LGMN, ZBTB32, MXD1, CFAP73, LY6E, ST14, BCL2L15, EPB41L4B, NPIPB4, PRR19, CDHR5, JUP,
CLCN2, ISG15, NUDT4, LOC100508782, FAM135A, RELL1, NAPA, FLNB-AS1, SCAF1, ZNF865, MOB2, LRCH1, MIRLET7BHG, PLP2, ALAS1, MRPS35, ITPK1, SNORD49B, EIF3K, MIR762, TXNDC17, SPACDR, PLS1, PRPF31, ECHDC1,
NOSTRIN, SLC52A2, STPG4, GRTP1, CHRNE, ZNF580, PRXL2B, MPIG6B, HES1, SELENOW, PATL1, PPP1R13L, C1QBP, PPIL6, HACD2, SLC4A11, HAPLN3, GSTM4, BCL2L1, PIK3CB, PKP3, RNASEK, SF3B5, HIGD1B, PUSL1,
DTNBP1, TNFRSF1B, SKP1P2, AKT1S1, PRRG2, ALDH2, CAPN12, OSBPL2, ZNF574, OVCA2, CAPRIN2, MRPL2, FCGRT, MANSC1, PHETA1, SERPINB1, BCL6B, RPP21, ALDH3A2, MBOAT7, FUNDC2, TSLIG3C, RTN4R, LOC113230, DBNDD1,
ANXA11, PRAG1, LGALS4, FGF18, SACK1G, RPS16, PRODH, BAIAP2L2, ZBTB7A, SLC25A3, OCLN, GSTM3, PLEKHA4, COQ3, PRMT1, LOC100507546, PAF1, TNK2, IQCE, FLII, ATP1B3, FLJ23867, ZC3H3, RNASEK-C17orf49, KRT8,
ZNF784, KLF3-AS1, MTFR2, ZSCAN5A, AGPAT2, RPL8, DPH1, SHFL, SSU72, ERN2, FUT2BP, SARS2, USF2, FUT4, MBNL2, ZBED1, PLPP2, MRPS12, SNORD35B, TPM3P9, TRIM16, CYC1, SLCO4A1, CDR2L, ZNF792,
SYNGR2, ERVK3-1, NOXO1, SMPDL3B, SLC8A2, DHDH, CYP3A5, PCYT2, MIR1181, CDK11B, ACSL5, VILL, ZNF611, RAB11FIP1, KIAA0753, ZDHHC9, DMAC2, ADGRE5, PLAUR, MIR4750, CDHR2, FBL, SDHAP1, CEACAM1, EFNA3,
LMBRD1, BCAT2, STK24, ZFAND2B, RAB35, CTDSPL, TRIM39-RPP21, PEMT, WSB2, MRPS22, ROMO1, TMX2-CTNND1, SIRT2, MLXIP, CA13, MAPK15, PUF60, ACADVL, VWA1, TOMM40, LIME1, MZT2A, MST1R, CTNND1, DDAH1,
YWHAE, SLCO4A1-AS1, ZNF578, APRG1, SNORD33, LPCAT4, DNAJC15, TNNC1, WRNIP1, NDUFC2, RPN1, CMTM8, SNORA71A, H19, ILRUN, GASK1B, ITGA6, PEPD, TRPM4, ARHGAP39, CEBPA, MMEL1, RPL13P5, AKR7L, TPPP,
STX3, B4GALNT3, EIF5A, ZNF584, TK1, DOK4, PIERCE1, SLC43A2, EFNB2, LOC100128979, SNORA31, TPRG1L, CD81, TMEM52, SACK1H, DPH3P1, RAI1, NXN, PTK6, MVK, DHRSX, ZNF544, ANKS1A, GSTP1, HDAC1,
TLNRD1, BAD, B9D2, TYW1B, NOC4L, COX6B1, MIR639, EGLN2, TVP23B, ORAI1, TENT5A, KCTD5, CCNC, LRRC56, CCDC120, PGRMC1, FLNB, PARD6B, ATP13A2, LOC100652894, UNC5CL, FRRS1, MAGI1, RASSF7, SLC1A5,
RAB4B-EGLN2, SHB, POMGNT2, ZSCAN22, C1orf116, RPS6KB2, IDH3G, EPHB3, AURKB, KMT5A, CCNP, SERP1, BACE2, DBNDD2, CHCHD10, NDUFC2-KCTD14, AKR7A3, CPTP, LINC00324, DRG2, PIH1D1, NRM, ANGPTL6, RPS19, PDIA3,
BSCL2, AXIN2, RBM42, BSG, STRN4, SLC9A1, ATP5F1EP2, SCAMP2, SLC25A23, SLK, CD2AP, MINK1, GRWD1, TRAPPC9, AGAP11, TCEA1, MAF1, NCOR1, SYS1-DBNDD2, KCNJ14, NEK6, SNRNP35, MED19, COL17A1, SNORD34,
ATP2A1, PDCL3P4, GTF2IRD1, NEU1, ZNF808, SEMA4G, TAF4, RHBDF1, CES3, SIRT7, FOXO3, DDX54, ZNF264, ZNF761, PPP1R14B, WDTC1, NAA10, MIR4695, SIM2, FHIP1A, PRR34-AS1, SLC23A3, TMEM144, MRPS18A, DLEC1,
BLVRB, POU5F1, SLC41A3, TMED2, ADAMTSL5, PIK3C2A, TAS2R14, PKP2, TMC7, SPATA2L, RPL18, RNU7-1, CLDND2, TSPAN1, POR, LONRF3, LAMA3, PTGS1, SLC12A7, BOLA2B, KRT18, TMEM38A, EPB41L2, ZNF324, MORC4,
LRP5, C3orf52, ZNF587, APOM, DNM2, PDIA5, SPPL3, CYRIB, NBL1, MUC4, MICOS10-NBL1, SNORC, TSEN34, SLC7A7, MPZL3, OAS2, ABCD1, PREP, MYRF, LOC100132272, PDCD5, BAK1, HELZ2, SHMT1, TMEM102,
DTX4, MTCH1, PPP1R37, NODAL, CHP1, CRYBB2P1, RHPN1-AS1, UBE2A, LOC100131373, RAET1E-AS1, TRIM7, UST, FBXO36, ACTN4, DSP, GLTPD2, GMPS, HR, SLC12A2, LGALS9, BRCC3, LOC100130705, TM9SF2, CSTB, SLC35A2,
PSCA, LOC100128130, CRACR2B, PGGHG, SLC20A2, CFD, TM7SF2, CLOCK, ZNF132, GEMIN4, ANP32CP, BSX, ZNRF3, ZNF653, RPS11, ZNF69, NSDHL, CTSZ, STK38L, LOC100506469, RPS5

Low expression (749):
POLE4, C9orf40, TBC1D19, SIGMAR1, FBXW2, ARL13B, TMEM231, DEF8, LOC286190, EPOP, PIGZ, ETFA, DTD1, ASNS, ZNF638, CEP85L, TXNRD3, TMEM64, ZNF416, ZNF721, LOC100288842, PRNP, ABCA11P, CPNE2, ZKSCAN4,
TBCEL, UBE2Q2, ZBTB10, SARM1, NDUFA8, LCMT2, SLC46A1, PALS2, LINC00674, CFAP418, ZNF675, CYP2U1, MRFAP1L1, NBPF3, NEK1, LRRC49, HSPA4L, MYO5A, SLC25A4, ADORA2B, RBM12B, ANKRD44, HOMER3, LDLRAD3, FAM43A,
ZNF551, LOC93622, ZNF766, IDNK, LRRIQ3, CPLANE1, LRIF1, CDK5RAP2, MTCL2, ZNF550, ATP6V0E2, RAB15, AGAP2-AS1, ITM2C, CERK, CCDC13, ZNF530, MAPDA, C1orf216, MIR1182, ZNF510, CCDC39, HYLS1, DENND5A, NICOL1,
CIB2, RMI1, BBS10, NXPH4, SLC36A4, OTUD6B-AS1, RHOBTB3, FKBP15, ACOT1, SNTA1, AGGF1, SDHAF3, KLHL12, MERTK, PIP4P2, ZNF189, CSRP2, INTS6L, NAA35, TSPAN5, C1orf56, RFX5, MOB1B, COPG2, KLF7,
ELOVL5, MLYCD, NUDT19, STS, MTMR4, FBXO41, HLTF, PSMD10, SLC25A12, NCS1, AGAP2, PIGO, NIN, ISCA1, PHGDH, RGS2, DNAH7, ZNF480, BBS5, NSMCE3, TGFBR1, NEURL1B, HYCC1, TECPR2, NPL,
POMT1, PTPDC1, RXYLT1, S100PBP, GPRIN1, RBM18, TANC2, ANKAR, FRMD6-AS1, TTLL7, RNF130, SECISBP2, LINC02693, TRIM32, DUSP5, FAM117A, ACADM, ATG2B, DCAKD, TSPAN12, PJVK, LPIN2, IARS1, MIR635, DNAH14,
SCRN1, SNORD58C, OTULINL, MVB12B, USP13, PTPRG, TUBGCP5, FAM171B, RBPJ, GALNT11, ULBP3, SATB2, GAS2L3, NCBP1, TPBG, NSUN3, BOD1L1, LOC100506538, TTC14, PLEKHH2, PLXND1, SH3PXD2B, INIP, PKIG, UBQLN1,
SIPA1L2, DCBLD2, HPF1, ATP6V0E2-AS1, TP53I13, ACOT2, CCDC136, RUSC2, APBB1, BEND3P3, TANK, NME1, FAM241B, NOL8, GBE1, ZNF546, POLI, HNRNPK, SMG8, LRRC17, CBX5, XPC, LOC286367, SIN3A, SEC61B,
MSX1, FAM86EP, PDCD4, NAV1, HAUS3, CIBAR1, TSTD2, CINP, ERCC4, NPR1, NUP210, NKX3-1, POLE3, CHFR, LOC100288798, CCNJL, TBC1D5, GOPC, PAIP2B, DIS3L2, AFG3L2, TMEM131L, FAM171A2, BMS1P20, CEP44,
PRIMPOL, PIP5K1A, TLCD5, PEX2, STX17, MLF1, ATP1A3, SCD5, MIR3651, RAB28, ALG10B, AMZ2, MATR3, KLHL2, DDHD1, FADS1, PHLDA3, PRKACB, FAM89A, BACH2, PFN2, GJD3, FBXO6, GNPDA2, ANAPC4,
SESN3, ZNF649, DDX59, CMBL, PRPF4, GRIP1, GPR75-ASB3, TMC3, BMS1, SH2B2, SNORA84, ERO1B, SLC26A10P, PSD3, KANSL3, ZNF839, SYNGR1, STX18, IVNS1ABP, UBA6-DT, SLC23A1, XPR1, ASB3, APPBP2, ABHD8,
KCTD15, ASTN2, LOC100506023, PRXL2A, NBEA, TBKBP1, ETAA1, ZBTB14, MARK3, PGBD1, INVS, QRICH2, ARRDC3, MAGI2, RRAGD, ZNF512B, UTP3, ZNF850, ZBED6, CLEC2D, KLC1, YIPF4, MBLAC2, RHOQ, DNAJB13,
SPIN1, LOC90784, FRMD6, CUTALP, PLEKHG4, NETO2, CEP295, HOXA5, PPIE, KLHDC1, PRKAB2, DDX24, TUT7, CENPP, ZC2HC1A, SLC2A6, PHYH, FAM87B, RASD2, GNG4, KRABD3, XPOT, BATF3, LOC283887, CASD1,
PPP4R3B, LRP3, CDK14, NUAK1, KLF12, IFI27L1, ALG2, CFAP97, PCLO, PKN3, C5, LRRC8C, GATM, VLDLR, ZNF75A, TRPC1, CTSF, CETN3, MESP1, OSBP2, PXMP4, PPP2R3A, KIF21B, SMCHD1, MYH10,
LARP6, TTC7B, SCUBE3, TMOD2, WDR20, ATM, PTPN13, CDC42SE1, PYGL, ASPNAT, ANKH, PI4K2B, PHKA1, DLX1, HOXA-AS3, DIAPH2, LOC100289097, TEX10, RHBDL3, STC2, ZCCHC9, RAB14, FBXL2, EGF, F8,
HPS5, NF1, TRPM7, SACS, PRKAR2B, CHST6, TMCC1-DT, SP4, SNORD58B, THAP9-AS1, MTR, TBC1D9, TUBB6, PAG1, MXD4, CAV2, UFSP2, PARVB, MRRF, EIF5, ECI2, PRMT6, PLOD2, PMS2CL, GAREM2,
MPP1, GPR155, ADO, SLC71A2, LOC648987, ENTR1, GJC1, TRMT61B, GOLGA2P5, MYEF2, TMEM59L, WBP1, SGTB, MPV17, TUT4, LOC100506844, SUSD5, RASSF8, ZNF337, TEX56P, USO1, KIFAP3, INTS8, SNAPC1, BLMH,
LRRC37A6P, PDE4DIP, COA5, RNF2, POGK, SMAD9, CNTRL, ME1, GLDC, SCRN3, CBS, LARS1, CREBL2, LOC100507437, KDM3A, OLFML2A, ROCK1, C10orf88, TRAF1, MYO9A, OBSL1, GNAI1, SCG2, NPTXR, CSPG5,
APEX1, UNKL, SEPSECS, MTNAP1, ZNF726, RPP30, MFAP3, CCDC142, ZNF782, DHFR2, KLHL35, AARS1, ATP6V1G1, ENTPD5, PACRGL, DCTN1, IPPK, ZNF841, ADAM11, MSANTD4, STON1-GTF2A1L, RNF144A, GLIPR2, CDC73, SPOCK2,
TRAPPC11, SCARNA9, MRFAP1, PRKAR1A, RAD17, VCPIP1, SEPTIN5, TPST1, P2RX5, PRR5L, CYBRD1, SEPTIN3, ANKRD12, PRKCH, PAPOLA, LOC642236, TTN, FAM120AOS, MRPL9, GPR156, TMEM128, KCNMB3, YY1, MRPL50, SBF2,
TMOD1, INPP4A, HTR7P1, NEXN-AS1, THTPA, POMGNT1, CTSL, RORA, BNIP2, PTAR1, CGNL1, RTTN, PAPPA, HADHA, SLC4A1AP, ZC3HC1, AFAP1L1, SEMA6C, SMA4, SLC35A5, ODAD3, RLIM, LRRCC1, ARHGEF26, FERMT2,
FAXC, PROS1, ZWINT, LOC100129104, UBR5, CHST14, RADX, IFT80, SOAT1, F2R, LRRC75B, NXPE3, TP73, NT5M, BABAM2, FANCC, RNF4, WASF1, NMNAT1, SOS1-IT1, ADAM22, MON2, BAG5, ABHD15, IMPACT,
APH1B, SATB1, KLHL27, FLJ41757, ARHGEF25, RNMT, RIDA, PDCD4-AS1, GSEC, TAF7, SUGP2, FAM193A, GRIK1, TAF2, ARHGEF40, LOC100652972, SYNE1, B4GALNT1, CDKN1B, TADA2B, ATP10D, ANP32B, NOP14-AS1, SMARCAL1, CHD6,
CREB1, FAM234B, NEK9, NPHP3-ACAD11, THADA, ZNF780B, C2orf92, LOC100272217, ZNF154, ZBTB41, MAP3K2, SLC49A3, RBM20, PAQR3, TMEM268, KIAA1586, TNC, SYNM, ORMDL1, ZC3H11A, OAZ3, ARL2BP, WARS1, SFXN1, DAPK1,
MAPK8IP1, VAMP4, AUH, MYLK, FBXL5, DARS1, MED28, OXTR, CFAP96, RFESD, DHX40, PRPS1, ADAMTS7, SERPINE2, TMEM169, PRPF3, RNF157-AS1, ANKRD37, PPP2R5C, FAM184A, NLK, DRC2, SFT2D3, COL4A4, ZFTA,
AP1M1, HTT, HNRNPA1, ZBTB35, MIR3198-2, FAN1, CDKN2AIP, OXLD1, CPE, NSD2, MTX2, RAB31, EMC2, CYP27B1, GRPEL1, WIPI1, ATRX, PDK3, DISC1, RPRD1A, DNAJC10, OCLM, WDFY2, RIN3, HOMER2,
NEIL3, DSE, NUDT16, PPP1R21, ZNF367, NOTUM, NEDD4, GSDME, USP32, CHST3, TRIM52, MAPK8IP2, INO80B-WBP1, ZMYM3, SLC26A2, BMP8B, MTA1, ZNF691, LAPTM5, TDRKH, POLR3A, FLJ37201, ARHGAP31, DHX15, ZNF772,
COPZ2, WDR31, MDH1, KIAA0232, COQ5, ELK4, CBLL1, EDC3, CLCN3, KIZ, MORF4L2, ARK2N, TET1, PRRC1, REEP2, SNORD75, BBIP1, CTBP1-DT, LINC00652, ST3GAL1, ZDBF2, SOCS4, TTLL13, CYFIP2, DOCK10,
ZCCHC4, METTL4, CORO6, SLC46A3, ATG10, STARD3NL, LYSMD3, AGK, BICD2, FZD1, ZNF740, ZNF773, MEN1, IRF2BPL, POLN, ZNF280D, FECH, LOC100132731, SLIT2, RUFY3, SKIDA1, RIMOC1, MSI2, NLN, ERCC6L2,
GNRHR2, SNORA3B, IGDCC4, CCNK, ZFX, RNF115, HMGB2, PLIN2, PAN2, SSBP2, P3H1, ARB2A, BIRC6, SENP7, PAN3, SEPT5-GP1BB, VCAN, RFLNB, TBC1D10C, MIR4800, CCT6A, DPF2, BDNF, NSL1

Gene list: SNU-601
cell line derived from stomach (Cancer Cell Line Encyclopedia)
